hsa-miR-126-3p
Homo sapiens, DIANA-TarBase v9

Genes raised by the microRNA, by Luciferase Reporter Assay (3):
MERTK SHMT2 PITPNC1

Targets supported by CLASH, PAR-CLIP (1):
AKAP12

Targets supported by Chimeric fragments (6):
- AKT2 (AKT serine/threonine kinase 2)
- DICER1 (dicer 1, ribonuclease III)
- EXOSC3 (exosome component 3)
- FAM184A (family with sequence similarity 184 member A)
- MEX3C (mex-3 RNA binding family member C)
- SEC24A (SEC24 homolog A, COPII component)

Targets supported by HITS-CLIP (213):
CSNK2A1 TRIM33 TENM1 NPTN PHF6 ENSG00000266086 MTMR2 ENSG00000214265 SUCLG1 DDR1 DYRK2 RAP2B SNRPN CDC73 MADD SCYL2 ABHD2 MCM2 RPH3A ARHGAP12 DPY19L4 PLEC SEC31A PNN NNT
PCDH19 ACHE NPLOC4 CSE1L MON1B NCK1 RBM12 HERPUD1 RAD51C ZHX3 HNRNPDL SLC18B1 STRN IFRD1 DHX40 PTGES3 SLC71A1 LAMP1 UBR3 N4BP2L1 SLC24A3 STAT1 FRYL SPOCK2 RBM15
SMU1 SPTLC1 ZNF219 SP1 OBI1 RSBN1 OPA1 PIK3R1 ENSG00000288640 FECH MON1A TTC17 RAN SOX11 SCAI FAM171A1 FAR2 ATP6V1A AFTPH IPO13 SOCS7 GOLGA4 PRKAG2 ZFTA EFR3B
IKZF4 IL6ST DOK5 NAV2 POMGNT1 SNX27 HID1 CDON CHST1 LSS TNRC6C USP25 RCBTB1 SRP54 GALNT18 PSMF1 HELQ ANK2 PSMA3 KDM6A SOX10 RPAP2 AKIRIN1 RASGRF1 SLC9A6
CCNE2 ZBTB18 UFSP2 ANKRD50 AFDN DOC2B TANK EIF2B4 MCTP1 L1CAM UCK2 BZW1 DHX36 ENSG00000268173 SEC14L2 IDH1 MPZL2 MRPL24 SRP72 RNMT ABRAXAS2 GALNT10 RAF1 CAPN2 UBR2
ARMCX1 PPP2R1B HP1BP3 RAB3GAP1 FAM193A DDX52 B4GAT1 CSMD3 PRDM8 TCHP ZMYND11 PROCR TMEM132B ENSG00000258461 NF1 PREP KANK2 SACM1L MMS22L PURB HMGCS1 DNAAF9 PTPRN SNRPB CERS6
PTPN4 PLK2 FGD4 ZC3H7A RAPGEF2 RPS8 SLC38A1 TRPC1 CAPN1 ACACA CEP350 SEMA6D SLU7 MAPK8IP3 NCKAP1 ENSG00000285238 ARID1B ROCK1 SIPA1L2 PCDHA2 FEM1B EIF4E2 U2SURP PPFIBP1 MAGEE1
DAAM2 EGFR FAT4 ACOT7 ABCB10 DIS3 PIGT CAPN3 MYO9A NCOA6 TMEM9 DHX15 VAT1L PTPN3 PPM1K CAPRIN1 REV1 ZDHHC23 LRP6 ENSG00000283761 MAP4K5 PPP4R2 AFG2A FAM20C DHX37
YDJC MBLAC2 APEX1 TTC21B CFAP43 TM9SF3 ADCY9 ARID1A PHF20L1 NTRK3 BCL2L1 WIZ DMAP1

Targets supported by HITS-CLIP, Luciferase Reporter Assay (1):
PIK3R2

Targets supported by HITS-CLIP, Luciferase Reporter Assay, Microarrays, Western Blot (1):
- ADAM9 (ADAM metallopeptidase domain 9)

Targets supported by HITS-CLIP, Microarrays (9):
BAZ1A, DVL1, CDKN2AIP, NCAM1, MANBAL, DNAJC21, LNPK, FBXO33, DENND4C

Targets supported by HITS-CLIP, PAR-CLIP (18):
CHD4, DLG1, FUT8, HCFC1, HDLBP, HSP90AA1, HUWE1, MANEAL, MBNL2, NSD3, PTBP1, SAV1, SLC6A9, SPCS1, SPTAN1, SRSF1, SRSF11, TROAP

Targets supported by HITS-CLIP, RNA-Seq (2):
- MBNL1 (muscleblind like splicing regulator 1)
- ZBTB20 (zinc finger and BTB domain containing 20)

Targets supported by Immunofluorescence, Luciferase Reporter Assay, Microarrays, Western Blot, qPCR (1):
- IRS1 (insulin receptor substrate 1)

Targets supported by Luciferase Reporter Assay (5):
FOXO3 TAB3 VCAM1 SLC45A3 BCL2

Targets supported by Luciferase Reporter Assay, Microarrays, PAR-CLIP, qCLASH (1):
SLC7A5

Targets supported by Luciferase Reporter Assay, Western Blot (2):
- MMP7 (matrix metallopeptidase 7)
- TOM1 (target of myb1 membrane trafficking protein)

Targets supported by Microarrays (494):
ABCG2, ABHD12B, ABI1, ABLIM1, AC104129.1, ACADVL, ACSL1, ACSL6, ACSS3, ADAMTS1, AK9, ALAD, ANGPTL4, ANKRD18A, ANLN, AP1M2, AP3S1, APBB3, APOBEC3B, APOL3, ARHGAP11A, ARL11, ARSB, ASAP2, ASB14,
ASF1B, ASL, ASPHD2, ASPM, ASTN2, ATN1, ATP13A1, BAG1, BCL11A, BCL2A1, BCL2L11, BIRC3, BMP8B, BRIP1, BUB1, BUB1B, C20orf96, C3orf22, C5orf47, CAMSAP1, CCN1, CCNB1, CCNB2, CCNC, CD52,
CD68, CD9, CD93, CDC20, CDC25C, CDC42BPG, CDCA2, CDCA7, CDHR2, CDK1, CDK5RAP3, CDKN3, CENPE, CENPF, CENPH, CENPI, CENPU, CEP55, CERS1, CFLAR, CHCHD7, CHST6, CKAP2L, CLASRP, CLEC12A,
CLEC2B, CLK2, CMKLR2, CNNM3, COX19, CPS1, CR1, CREB5, CROT, CRYBA2, CTHRC1, CTSB, CTSG, CXCL2, CXCL8, CXCR2, CYBB, CYLC2, CYP4V2, CYSLTR2, CYTL1, D2HGDH, DCLRE1C, DCTN5, DEPDC1,
DEPDC1B, DFFA, DHRS13, DHRS7B, DIAPH3, DLGAP5, DLL4, DNAH12, DNAJB2, DNAJC13, DNAJC19, DSCR8, DTL, DYNAP, DYNC1LI2, DYNLT5, DYSF, EBLN2, ECI2, EEIG2, EFHD2, EFNB2, EGR1, EHBP1, EHD1,
ELANE, ELF2, ELMOD1, ELOVL6, EMC7, EMP3, ENTPD7, ETV1, EVI2B, EVI5, F2RL3, FAM111B, FAM124B, FAM131C, FAM153A, FAM229B, FARSB, FAT3, FBLN1, FBN2, FBXO9, FCGR2B, FFAR2, FGGY, FIG4,
FILIP1L, FLOT2, FLVCR2, FOXM1, FRA10AC1, FRMD6, FUT6, GAB2, GABPB1, GABRB3, GADD45A, GCLM, GCSAML, GDI1, GIMAP7, GIMAP8, GINS1, GJA5, GLIPR1, GMFG, GNA13, GNB4, GOLGA2, GOLGA8B, GP6,
GPER1, GPI, GPX8, GRIK2, GRPEL2, GSG1, GTPBP10, H1-1, H1-3, H1-5, H2AC13, H2AC20, H2AC4, H2BC13, H2BC14, H3-5, H3C11, H4C13, HEATR3, HERC2, HGF, HINFP, HIPK1, HJURP, HMGB2,
HNRNPA1L2, HOXA10, HOXA2, HRH4, HSPA1B, HTR2A, IFI44, IFI6, IGFL3, IL11RA, IL1RN, IL21R, IL33R, INF2, IRGQ, IRS2, ITGAX, JAM3, JPH2, JPT2, JUN, KANSL1L, KBTBD11, KCNK6, KIF11,
KIF14, KIF15, KIF18A, KIF20A, KIF20B, KIF23, KIF2C, KIF4A, KIFC1, KIR2DL3, KLF13, KLHL27, KLHL6, KLRG1, KNL1, KNSTRN, KRCC1, KRT18, KRT19, KRT40, KRTAP19-6, LAPTM5, LARP6, LCE1E, LCP2,
LENG8, LILRB2, LLPH, LMBRD1, LMTK1, LPAR2, LPAR3, LPGAT1, LRRC17, LTB, LYZ, MACROH2A2, MAN1A1, MAN2B1, MAPK13, MAPKAPK2, MARCHF8, MAX, MBOAT2, MCEMP1, MCOLN2, MDFIC, MED30, METTL2B, MFSD11,
MGAM, MIB2, MND1, MNDA, MOV10, MPO, MRPL48, MRPL57, MS4A3, MSH5, MTMR14, MUC12, MUC4, MUC5B, MUC6, NABP1, NAMPT, NCAPG, NCAPH, NEIL3, NEK2, NEK8, NKG7, NLN, NOL10,
NOM1, NOSTRIN, NPC1, NPY5R, NQO1, NSL1, NUF2, NUSAP1, NXNL2, ODF2L, OGFRL1, OR52N5, OR6F1, PACRG, PARP12, PARVB, PATL1, PAWR, PBK, PCDH12, PCDHB16, PCDHB9, PCNT, PDE1A, PDE3A,
PDP2, PEX5, PHF1, PHGDH, PHLDA1, PHYKPL, PIGU, PIGX, PIK3CD, PIMREG, PLAC8, PLK1, PLK4, PLOD2, PLP1, PLS3, PLVAP, POLQ, POLR3B, POTEG, POU2F1, PPARG, PPP2R3A, PRC1, PRIM1,
PRMT5, PRR11, PRR5, PSTK, PTCHD4, PTTG1, PXMP4, RABIF, RACGAP1, RAD17, RASSF6, RBFA, RBM14, RBM8A, RGS5, RHCE, RIMKLB, RNASE2, RNF123, RNLS, RORA, RPGR, RPL27A, RPP38, S100A8,
S100A9, SAXO6, SCG3, SCYL1, SDC2, SDCBP, SETD5, SGO1, SH2D1A, SIGIRR, SIGLEC6, SIL1, SLC11A2, SLC22A15, SLC22A23, SLC25A4, SLC26A8, SLC36A1, SLC39A6, SLC46A3, SLC4A11, SLC4A5, SLC5A10, SLC7A11, SLFN13,
SMC1A, SOS1, SOX2, SPAG5, SPANXN1, SPC25, SPN, SPRED1, SPRR1A, SPRR2E, SRGN, ST7-OT4, STAR, STK17B, STK36, SURF6, TACC3, TAF1C, TAL1, TBC1D32, TCF23, TCOF1, TCTN2, TDP1, TGFBR1,
TH, THAP4, THAP6, TIPE1, TIPRL, TK1, TMBIM1, TMEM114, TMEM128, TMEM256, TMEM259, TMEM38A, TMEM45B, TMEM71, TMEM91, TMOD2, TMUB2, TNFSF14, TOP2A, TPM2, TPX2, TRABD, TRIM5, TRIM66, TRMT11,
TRMT2A, TRMU, TRPM2, TSR1, TTK, TUBG1, TVP23C, UBE2L3, UBXN2A, UBXN7, UQCR10, USH1G, UTS2B, UVSSA, VANGL1, VAT1, VCAN, VIM, VNN2, VPS13A, VPS53, VWA1, WASHC2C, WDR55, WDR74,
XPA, XPOT, YJU2B, ZBED8L, ZFP64, ZKSCAN3, ZNF320, ZNF331, ZNF358, ZNF471, ZNF526, ZNF555, ZNF563, ZNF655, ZNF692, ZNF785, ZNF8, ZNF860, ZWINT

Targets supported by Microarrays, Other, Western Blot, qPCR (1):
EGFL7

Targets supported by Microarrays, PAR-CLIP (9):
MKI67 FTL MLEC LRRC8D MGAT1 SLC16A3 GPAA1 SPTBN1 PLXNB2

Targets supported by Microarrays, RNA-Seq (5):
- ABCF2 (ATP binding cassette subfamily F member 2)
- SHCBP1 (SHC binding and spindle associated 1)
- NEK7 (NIMA related kinase 7)
- CYP1B1 (cytochrome P450 family 1 subfamily B member 1)
- SMPD1 (sphingomyelin phosphodiesterase 1)

Targets supported by Microarrays, Western Blot (1):
CCNE1

Targets supported by PAR-CLIP (296):
POLR3D, CBX4, ENSG00000198211, ADRM1, JPH1, SPOCD1, SON, EHD3, UBR5, CS, AP1G1, CRAMP1, EEF1A2, MARK2, NFIB, GNAQ, CCNL1, ELK1, KIF5B, PKM, XRCC5, PLEKHH3, NAV1, LRRC59, LYST,
GLG1, CDC50A, LIMA1, TLN1, SNRNP200, SGPP1, TCERG1, MDN1, GMCL1, HSP90AB1, SPRY4, CAD, CALR, GTPBP1, TBC1D24, FLNC, BTF3, SRRT, CSGALNACT2, KLHL42, ARIH1, HGS, IMPDH2, FZD7, EIF4G1,
ZBED4, FZD1, IER3, ARHGEF2, AMOTL2, MT-CO1, KCTD5, ACTN4, RAB5B, KIRREL1, ARHGDIA, SLC1A5, ANAPC15, RHOBTB2, SETD1B, CTTN, NDUFA12, AP2M1, FER1L5, TTC28, POLD1, PDIA6, CABIN1, ACTB, TSEN54,
MAST2, KPNA6, TCF20, R3HCC1, WIPI2, MET, ARF1, CDCP1, RBFOX2, KIAA0930, SMC3, CAV2, SIN3A, ZNF609, MINK1, RNF40, CPNE1, LAMA5, KDM5B, BUB3, FAT1, SPRED2, TXNRD1, TGFB1, PLAUR,
SZRD1, CIRBP, LCORL, DDX6, VPS28, FURIN, CDK2, RPLP2, MAPK6, XRCC6, MMP14, MAP3K11, PSME3IP1, SORBS3, RNF20, KRI1, CDC42SE1, FIP1L1, USF3, PRSS23, CDH24, C5orf15, TCP1, PCBP2, KLHL21,
GAA, MED26, SLC25A1, RPL3, ENSG00000111780, ITGA5, ATXN7L3, SLC75A1, PTPRS, RC3H1, HCN4, DDX51, BRD4, GPAT4, FERMT1, RIN2, SPTY2D1, IK, SRCAP, CCDC57, BAZ2B, AJUBA, NFATC1, GAREM2, GRAMD1B,
NUP188, UTP3, FNBP1, PGAM5, ANKRD40, MYC, SFPQ, LMNB2, PPP2R1A, CNNM2, TTYH3, PPFIA1, CLUH, NACC2, MUC1, TARS1, AMOTL1, COL6A2, DTX2, LRP1, CSNK1G2, GGA3, PRNP, KHDRBS1, MICAL2,
RGS10, KDM3B, GAPVD1, LRCH3, LIPH, CKB, MRPS27, MCL1, SERPINH1, DDX5, VGLL4, KCTD3, VCPIP1, UBAP2L, RPS11, AKT3, DSC2, CSNK1D, SMURF2, MYO10, ZW10, BCL7A, EIF3A, HSPA5, PLCB3,
LCLAT1, DIXDC1, RNF4, EPAS1, SKIC2, LRP5, KIDINS220, EIF2AK2, FASN, MCM3, SHISA4, CLPTM1L, EHMT1, HNRNPL, BAK1, SUPT5H, INSR, ATG4D, SMAD3, SELENOI, TMEM185B, SGMS1, ACTG1, SMG7, BTBD6,
SH3KBP1, CLTA, LSR, HNRNPM, KMT2C, TOMM40L, PHF12, HIPK2, PARD6B, SNX8, VCP, FBXW11, PFN1, ALKBH8, P4HB, CUX1, MIER2, ARMH3, VAMP2, PCSK5, ZBTB5, NHSL1, ALKBH5, DAP, DDOST,
CNOT7, LDB1, SH3BP5L, BOP1, HIRA, RIPOR1, ZFHX3, QPCTL, MTMR4, E2F3, APH1A, IER5, CAND1, JADE1, COPS2, CHAF1B, RLF, KANSL3, C8orf76, XRN2, GIGYF1, EFNA3, SEMA6B, FBXL19, FNBP1L,
INO80E, COL13A1, ZNF32, ADSS2, SEZ6L2, MICAL3, RPS3, IGFBP2, MEIS1, HNRNPAB, BAZ1B, IPO5, GPR107, ZNF664, RNF6, THUMPD1, OAF, DCAF1, DOCK5, COLGALT1, NRBP1

Targets supported by PAR-CLIP, RNA-Seq (1):
- TTLL12 (tubulin tyrosine ligase like 12)

Targets supported by PAR-CLIP, qCLASH (2):
- MT-CO2 (mitochondrially encoded cytochrome c oxidase II)
- PABPC1 (poly(A) binding protein cytoplasmic 1)

Targets supported by RNA-Seq (72):
ADISSP OLFML2A CACNA2D1 GALNT7 RPL7L1 GNPNAT1 STAC2 UBE2S ARL5A PLSCR4 SPG21 MCFD2 CDK6 TMEM250 PLSCR3 ACTR2 ANKRD52 OR2A1 AMMECR1 EPDR1 SUN2 LAPTM4A TRIAP1 EXOSC6 WASHC4
GOLT1B FGFRL1 LHFPL2 LBR PERP ABCF2-H2BK1 CYB561A3 OTUD4 CLDN12 BAG3 SLC9A8 SRM RNF167 CUL4A PPP6C ZDHHC9 TNFSF9 ATG9A PRKAR2A DHCR7 LRRC58 DCP2 ENTREP3 TMEM87A MAP7
PGAP6 RAI14 PHF19 STT3B TPD52 ABITRAM ATF7 SGMS2 H4C11 SNX12 C1orf198 SLC35D1 CDCA7L ZHX1 CRYBG1 RASSF8 PHTF2 FGF2 MYBL1 PTGFRN MRPL10 CTDSP1

Targets supported by Western Blot (6):
AKT1, ETS1, MAPK1, PGR, PIK3CA, SPP1

Targets supported by qCLASH (20):
ADAMTS9, ADGRE5, ARL8B, BAZ2A, CD164, CLDN1, COQ10B, FMR1, FOSL2, HMGA2, KLF10, MALT1, MID1IP1, NUFIP2, RRP15, SSH1, THBS1, THUMPD3, TXNIP, ZFP91
